Organism: Drosophila melanogaster
Source: FlyEnrichr library GO Biological Process GeneRIF
Set type: genes linked to the term through PubMed papers that mention both

Genes (14):
aub, cact, Cbl, dl, hh, jumu, kn, N, Pvr, Rabex-5, sd, Tl, ush, yki

Set: hematopoietic progenitor cell differentiation (GO:0002244)
